Organism: Homo sapiens
Source: miEAA, MNDR precursor

microRNAs (7):
- hsa-mir-1-1
- hsa-mir-125a
- hsa-mir-133a-1
- hsa-mir-16-1
- hsa-mir-22
- hsa-mir-26a-1
- hsa-mir-519d

microRNA set: Takotsubo cardiomyopathy
